Organism: Nakaseomyces glabratus CBS 138
Source: Candida Genome Database phenotype annotations

Genes whose perturbation gives this phenotype (20):
- MIT1 (Mit1p): null, haploid, classical genetics PMID:42713239
- ADA2 (chromatin-binding transcription regulator ADA2): null, homozygous diploid, classical genetics PMID:29311082
- SNF6 (Snf6p): null, haploid, large-scale survey PMID:24945925
- DEP1 (Rpd3L histone deacetylase complex subunit DEP1): null, haploid, large-scale survey PMID:24945925
- ISC1 (inositol phosphosphingolipid phospholipase): null, haploid, classical genetics PMID:42713239
- ERG2 (C-8 sterol isomerase ERG2): unspecified, haploid, classical genetics PMID:23027188
- ADA3: null, haploid, classical genetics PMID:36715154
- RAD6 (E2 ubiquitin-conjugating protein RAD6): null, haploid, classical genetics PMID:40850399
- VPH2 (Vph2p): null, haploid, classical genetics PMID:30673768
- GCN5 (histone acetyltransferase GCN5): null, haploid, classical genetics PMID:36715154
- TPO1_2 (MFS transporter): null, haploid, classical genetics PMID:26512119
- BRE1 (E3 ubiquitin-protein ligase BRE1): null, haploid, classical genetics PMID:40850399
- KEX2 (kexin KEX2): null, haploid, classical genetics PMID:11580846
- SNF3 (glucose sensor): null, haploid, classical genetics, low glucose conditions PMID:26648919
- TPO1_1: null, haploid, classical genetics PMID:26512119
- VPS15 (ubiquitin-binding serine/threonine protein kinase VPS15): null, haploid, large-scale survey PMID:24945925
- SUR2 (sphingosine hydroxylase): null, haploid, classical genetics PMID:42713239
- CKA2 (casein kinase 2 catalytic subunit CKA2): null, haploid, large-scale survey PMID:24945925
- CSG2 (mannosylinositol phosphorylceramide synthase regulatory subunit): null, haploid, classical genetics PMID:42713239
- YPK2 (putative protein kinase YPK2): null, haploid, large-scale survey PMID:24945925; null, haploid, classical genetics PMID:42429439

Phenotype: resistance to chemicals: decreased (amphotericin B)
Parent terms: is a resistance to chemicals: decreased
